Organism: Homo sapiens
Source: Harmonizome dataset HMDB Metabolites of Enzymes
Set type: metabolite
Association: protein-metabolite associations by manual literature curation
Measurement: association by literature curation

Genes (34):
MOGAT3, DGAT2, MOGAT2, PNLIPRP1, PNPLA3, LPL, APOA1, LIPC, APOA5, CETP, MGLL, APOB, LIPA, CPT1A, MOGAT1, APOC3, CPT2, CD36, APOA4, PNPLA4, APOE, LIPE, CES1, PLB1, LIPG,
DGAT1, MTTP, LIPF, CEL, PNLIPRP2, CPT1B, SLC27A1, PNLIP, P4HB

Set: TG(16:1(9Z)/24:1(15Z)/20:3n6)
Link: http://www.hmdb.ca/metabolites/HMDB48731
